microRNA set: MSH3
Species: Homo sapiens
Database: miEAA, miRTarBase mature

microRNAs (61):
- hsa-miR-3686
- hsa-miR-6888-3p
- hsa-miR-1224-3p
- hsa-miR-4743-3p
- hsa-miR-150-5p
- hsa-miR-23b-5p
- hsa-miR-324-3p
- hsa-miR-526b-3p
- hsa-miR-145-5p
- hsa-miR-520c-3p
- hsa-miR-6872-3p
- hsa-miR-520g-3p
- hsa-miR-302b-3p
- hsa-miR-1246
- hsa-miR-520a-3p
- hsa-miR-6787-3p
- hsa-miR-106b-5p
- hsa-miR-6742-3p
- hsa-miR-23a-5p
- hsa-miR-92b-3p
- hsa-miR-4742-3p
- hsa-miR-373-3p
- hsa-miR-3182
- hsa-miR-186-3p
- hsa-miR-106a-5p
- hsa-miR-302d-3p
- hsa-miR-20a-5p
- hsa-miR-4735-5p
- hsa-miR-4659b-3p
- hsa-miR-4775
- hsa-miR-216b-3p
- hsa-miR-7-5p
- hsa-miR-372-3p
- hsa-miR-302a-3p
- hsa-miR-520h
- hsa-miR-520e-3p
- hsa-miR-590-3p
- hsa-miR-498-5p
- hsa-miR-520b-3p
- hsa-miR-6783-3p
- hsa-miR-3163
- hsa-miR-939-3p
- hsa-miR-345-5p
- hsa-miR-326
- hsa-miR-1343-3p
- hsa-miR-20b-5p
- hsa-miR-302e
- hsa-miR-6852-5p
- hsa-miR-1913
- hsa-miR-302c-3p
- hsa-miR-4659a-3p
- hsa-miR-18a-3p
- hsa-miR-1234-3p
- hsa-miR-3159
- hsa-miR-519d-3p
- hsa-miR-3120-5p
- hsa-miR-4635
- hsa-miR-7107-5p
- hsa-miR-17-5p
- hsa-miR-520d-3p
- hsa-miR-93-5p
